Gene list: biotransformation
Species: Homo sapiens
Database: Harmonizome dataset GeneRIF Biological Term Annotations
Set type: biological term
Association: gene-biological term associations from literature-supported statements describing functions of genes
Measurement: association by literature curation

Genes (26):
GSTP1 NAT1 PON1 GLO1 NAT2 CYP2C19 EPHX1 CYP3A4 CYP2C8 NR1I2 PTGS2 CYP3A5 CYP1A1 GSTO2 UGT1A1 CYP2J2 CYP17A1 AS3MT CYP21A2 ALDH2 CYP1A2 CYP2A6 UGT1A9 GSTT1 CYP2C9
CYP2D6
